# GOBP_VASODILATION

Organism: Mus musculus
Source: MSigDB 2026.2.Mm, GO biological process

vasodilation

Members (80):
- Abcc1 (ATP-binding cassette, sub-family C member 1)
- Abcc9 (ATP-binding cassette, sub-family C member 9)
- Ace (angiotensin I converting enzyme)
- Adcyap1 (adenylate cyclase activating polypeptide 1)
- Adora1 (adenosine A1 receptor)
- Adora2a (adenosine A2a receptor)
- Adora2b (adenosine A2b receptor)
- Adra2a (adrenergic receptor, alpha 2a)
- Adrb1 (adrenergic receptor, beta 1)
- Adrb2 (adrenergic receptor, beta 2)
- Adrb3 (adrenergic receptor, beta 3)
- Agt (angiotensinogen)
- Agtr2 (angiotensin II receptor, type 2)
- Apoe (apolipoprotein E)
- Atg5 (autophagy related 5)
- Bbs2 (Bardet-Biedl syndrome 2)
- Bdkrb2 (bradykinin receptor, beta 2)
- Bloc1s6 (biogenesis of lysosomal organelles complex-1, subunit 6, pallidin)
- Calca (calcitonin/calcitonin-related polypeptide, alpha)
- Casr (calcium-sensing receptor)
- Cftr (CF transmembrane conductance regulator)
- Cps1 (carbamoyl-phosphate synthetase 1)
- Drd1 (dopamine receptor D1)
- Ednrb (endothelin receptor type B)
- Egfr (epidermal growth factor receptor)
- Esr2 (estrogen receptor 2 (beta))
- Ext1 (exostosin glycosyltransferase 1)
- Ext2 (exostosin glycosyltransferase 2)
- F2rl1 (F2R like trypsin receptor 1)
- Fbn1 (fibrillin 1)
- G6pdx (glucose-6-phosphate dehydrogenase X-linked)
- Gch1 (GTP cyclohydrolase 1)
- Gja1 (gap junction protein, alpha 1)
- Gja5 (gap junction protein, alpha 5)
- Gper1 (G protein-coupled estrogen receptor 1)
- Gpx1 (glutathione peroxidase 1)
- Grk2 (G protein-coupled receptor kinase 2)
- Gucy1a1 (guanylate cyclase 1, soluble, alpha 1)
- Ins1 (insulin I)
- Ins2 (insulin II)
- Irag1 (inositol 1,4,5-triphosphate receptor associated 1)
- Itga1 (integrin alpha 1)
- Kat2b (K(lysine) acetyltransferase 2B)
- Kcnj8 (potassium inwardly-rectifying channel, subfamily J, member 8)
- Kcnma1 (potassium large conductance calcium-activated channel, subfamily M, alpha member 1)
- Kcnmb1 (potassium large conductance calcium-activated channel, subfamily M, beta member 1)
- Kdr (kinase insert domain protein receptor)
- Klf2 (Kruppel-like transcription factor 2 (lung))
- Klk1b1 (kallikrein 1-related peptidase b1)
- Kng1 (kininogen 1)
- Kng2 (kininogen 2)
- Mas1 (MAS1 proto-oncogene, G protein-coupled receptor)
- Mkks (McKusick-Kaufman syndrome)
- Mrgprd (MAS-related GPR, member D)
- Nos1 (nitric oxide synthase 1, neuronal)
- Npr3 (natriuretic peptide receptor 3)
- P2rx4 (purinergic receptor P2X, ligand-gated ion channel 4)
- Pecam1 (platelet/endothelial cell adhesion molecule 1)
- Pla2g6 (phospholipase A2, group VI)
- Plekha7 (pleckstrin homology domain containing A7)
- Plod3 (procollagen-lysine, 2-oxoglutarate 5-dioxygenase 3)
- Ppard (peroxisome proliferator activator receptor delta)
- Prkg1 (protein kinase, cGMP-dependent, type I)
- Ptger2 (prostaglandin E receptor 2 (subtype EP2))
- Ptgir (prostaglandin I receptor (IP))
- Ptk2 (PTK2 protein tyrosine kinase 2)
- Ptpn11 (protein tyrosine phosphatase, non-receptor type 11)
- Ptprm (protein tyrosine phosphatase receptor type M)
- Rgs2 (regulator of G-protein signaling 2)
- S100a1 (S100 calcium binding protein A1)
- Scarb1 (scavenger receptor class B, member 1)
- Sirt1 (sirtuin 1)
- Sod1 (superoxide dismutase 1, soluble)
- Sod2 (superoxide dismutase 2, mitochondrial)
- Src (src proto-oncogene, non-receptor tyrosine kinase)
- Tnf (tumor necrosis factor)
- Trpa1 (transient receptor potential cation channel, subfamily A, member 1)
- Ucn (urocortin)
- Vegfa (vascular endothelial growth factor A)
- Vstm4 (V-set and transmembrane domain containing 4)

Exact source: GO:0042311
